Set: Ganglioside GM2 (d18:1/22:1(13Z))
Species: Homo sapiens
Database: Harmonizome dataset HMDB Metabolites of Enzymes
Link: http://www.hmdb.ca/metabolites/HMDB11911
Set type: metabolite
Association: protein-metabolite associations by manual literature curation
Measurement: association by literature curation

Genes (44):
- LBP (lipopolysaccharide binding protein)
- GM2A (ganglioside GM2 activator)
- CD1E (CD1e molecule)
- ST8SIA1 (ST8 alpha-N-acetyl-neuraminide alpha-2,8-sialyltransferase 1)
- CD1A (CD1a molecule)
- GLTP (glycolipid transfer protein)
- PIGM (phosphatidylinositol glycan anchor biosynthesis class M)
- B4GALNT1 (beta-1,4-N-acetyl-galactosaminyltransferase 1)
- B3GNT5 (UDP-GlcNAc:betaGal beta-1,3-N-acetylglucosaminyltransferase 5)
- PIGC (phosphatidylinositol glycan anchor biosynthesis class C)
- PIGB (phosphatidylinositol glycan anchor biosynthesis class B)
- B3GALT5 (beta-1,3-galactosyltransferase 5)
- PIGK (phosphatidylinositol glycan anchor biosynthesis class K)
- GBGT1 (globoside alpha-1,3-N-acetylgalactosaminyltransferase 1 (FORS blood group))
- GLTPD2 (glycolipid transfer protein domain containing 2)
- PIGP (phosphatidylinositol glycan anchor biosynthesis class P)
- PIGA (phosphatidylinositol glycan anchor biosynthesis class A)
- PIGV (phosphatidylinositol glycan anchor biosynthesis class V)
- B3GALT4 (beta-1,3-galactosyltransferase 4)
- PIGZ (phosphatidylinositol glycan anchor biosynthesis class Z (Gwada blood group))
- NEU3 (neuraminidase 3)
- ST3GAL5 (ST3 beta-galactoside alpha-2,3-sialyltransferase 5)
- GBA2 (glucosylceramidase beta 2)
- CD1D (CD1d molecule)
- GPAA1 (glycosylphosphatidylinositol anchor attachment 1)
- PIGO (phosphatidylinositol glycan anchor biosynthesis class O)
- CD1C (CD1c molecule)
- PIGQ (phosphatidylinositol glycan anchor biosynthesis class Q)
- PIGL (phosphatidylinositol glycan anchor biosynthesis class L)
- PIGF (phosphatidylinositol glycan anchor biosynthesis class F)
- CPTP (ceramide-1-phosphate transfer protein)
- PIGT (phosphatidylinositol glycan anchor biosynthesis class T)
- CD1B (CD1b molecule)
- PLEKHA8P1 (pleckstrin homology domain containing A8 pseudogene 1)
- PIGN (phosphatidylinositol glycan anchor biosynthesis class N)
- PIGG (phosphatidylinositol glycan anchor biosynthesis class G (EMM blood group))
- PIGH (phosphatidylinositol glycan anchor biosynthesis class H)
- PIGS (phosphatidylinositol glycan anchor biosynthesis class S)
- PLEKHA8 (pleckstrin homology domain containing A8)
- NPC2 (NPC intracellular cholesterol transporter 2)
- PIGX (phosphatidylinositol glycan anchor biosynthesis class X)
- PIGU (phosphatidylinositol glycan anchor biosynthesis class U)
- PIGW (phosphatidylinositol glycan anchor biosynthesis class W)
- PIGY (phosphatidylinositol glycan anchor biosynthesis class Y)
